Relations of Homo sapiens IPP in curated interaction databases, through Pathway Commons

IPP interacts with ARIH1 (BioGRID) [PMID 27565346]; BACH2 (BioGRID) [PMID 33961781]; CALCOCO1 (HPRD) [PMID 15522220]; COL16A1 (BioGRID) [PMID 33961781]; CTDSPL2 (IntAct/BioGRID) [PMID 26496610]; CUL3 (IntAct/BioGRID) [PMID 21145461, 28514442, 33961781, 34591642, 35563538]; DDX39A (BioGRID) [PMID 32393512]; DNAL4 (BioGRID) [PMID 33961781]; FBXL17 (IntAct) [PMID 30190310]; FERMT3 (IntAct/BioGRID) [PMID 28514442, 33961781]; HOOK2 (IntAct/BioGRID) [PMID 32296183]; IL17B (BioGRID) [PMID 33961781]; KLHL12 (IntAct) [PMID 30190310]; KLHL14 (BioGRID) [PMID 33961781]; KLHL20 (IntAct/BioGRID) [PMID 26186194, 28514442, 33961781]; KLHL21 (IntAct) [PMID 30190310]; KLHL22 (BioGRID) [PMID 33961781]; KLHL24 (IntAct) [PMID 30190310]; KLHL26 (IntAct/BioGRID) [PMID 30190310, 33961781]; KLHL28 (IntAct/BioGRID) [PMID 28514442, 33961781]; KLHL9 (BioGRID) [PMID 33961781]; LANCL1 (IntAct/BioGRID) [PMID 26186194, 28514442, 33961781]; LIG4 (BioGRID) [PMID 22990118]; MAPK1 (IntAct/BioGRID) [PMID 31980649, 33961781]; OVOL2 (BioGRID) [PMID 33961781].
IPP interacts with PEF1 (BioGRID) [PMID 33961781]; PSMD14 (IntAct/BioGRID) [PMID 26496610]; RACGAP1 (IntAct/BioGRID) [PMID 26496610]; TACC3 (BioGRID) [PMID 33961781]; TOP3B (BioGRID) [PMID 35748872]; UBA5 (IntAct/BioGRID) [PMID 26496610]; VIRMA (BioGRID) [PMID 29507755]; ZNF444 (BioGRID) [PMID 33961781]; ZNF517 (IntAct/BioGRID) [PMID 28514442, 33961781]; ZNF777 (BioGRID) [PMID 33961781].
IPP is in a complex with CUL3 (IntAct) [PMID 14681455, 24959344, 29249570, 35580799]; RBX1 (IntAct) [PMID 14681455, 24959344, 29249570, 35580799].